Organism: Drosophila melanogaster
Source: TransmiR v3, ChIP-seq

Level 1: binding at a predicted promoter (55):
dme-mir-1003, dme-mir-1005, dme-mir-1012, dme-mir-1013, dme-mir-1016, dme-mir-10404, dme-mir-11, dme-mir-12, dme-mir-184, dme-mir-2283, dme-mir-2489, dme-mir-2493, dme-mir-2494, dme-mir-2497, dme-mir-2500, dme-mir-279, dme-mir-281-1, dme-mir-281-2, dme-mir-283, dme-mir-2a-1, dme-mir-2a-2, dme-mir-2b-1, dme-mir-2b-2, dme-mir-304, dme-mir-306,
dme-mir-318, dme-mir-3641, dme-mir-4918, dme-mir-4940, dme-mir-4941, dme-mir-4948, dme-mir-4956, dme-mir-4957, dme-mir-4960, dme-mir-4962, dme-mir-4964, dme-mir-4971, dme-mir-4975, dme-mir-4978, dme-mir-4987, dme-mir-79, dme-mir-87, dme-mir-9371, dme-mir-9374, dme-mir-9377, dme-mir-9384, dme-mir-967, dme-mir-988, dme-mir-994, dme-mir-995,
dme-mir-996, dme-mir-998, dme-mir-9b, dme-mir-9c, dme-mir-iab-8

Transcription factor: Elba3 (Early boundary activity 3)
